GO term: lysosomal lumen acidification
Species: Mus musculus
Database: Gene Ontology annotations
Description: Any process that reduces the pH of the lysosomal lumen, corresponding to an increase in hydrogen ion concentration.
Identifier: GO:0007042
Synonyms: lysosome pH reduction
Parent terms: is a vacuolar acidification
Aspect: biological process
Evidence codes: IBA biological aspect of ancestor; IEA electronic annotation; IMP mutant phenotype; ISO sequence orthology; ISS sequence or structural similarity; TAS traceable author statement

Genes annotated directly (8):
- Atp6v0c (ATPase, H+ transporting, lysosomal V0 subunit C): acts upstream of or within, TAS PMID:11441017
- Atp6v1h (ATPase, H+ transporting, lysosomal V1 subunit H): involved in, IBA
- Cln6 (ceroid-lipofuscinosis, neuronal 6): involved in, ISO
- Creg1 (cellular repressor of E1A-stimulated genes 1): acts upstream of or within, IMP PMID:33966596
- Ppt1 (palmitoyl-protein thioesterase 1): involved in, ISS; ISO
- Snapin (SNAP-associated protein): acts upstream of or within, IMP (occurs in neuron) PMID:20920792 | involved in, IBA
- Tmem106b (transmembrane protein 106B): acts upstream of or within, IMP (occurs in neuron) PMID:28728022
- Vma21 (VMA21 vacuolar H+-ATPase homolog (S. cerevisiae)): involved in, IEA; ISO

Genes annotated directly: involved in, ISS; IEA; ISO (9):
Atp6ap2, Grn, Lamp1, Cln5, Cln3, Lamp2, Vma12, Tmem9, Vma22
